Organism: Homo sapiens
Source: singleCellBase
Tissue: Blood

Markers, PMID 32070421 (2):
BMPR1beta, NT5E

Markers, PMID 32070421 (2):
BMPR1beta, NT5E

Cell type: Limb cells, Blood
Subtypes: Limb bud cells
Papers: Prospective isolation of chondroprogenitors from Human iPSCs based on cell surface markers identified using a CRISPR-Cas9- generated reporter
